# cardiolipin metabolic process

Organism: Homo sapiens
Source: Harmonizome dataset GO Biological Process Annotations 2025
Set type: biological process
Association: gene-biological process associations from curated gene annotations
Measurement: association by literature curation

The chemical reactions and pathways involving cardiolipin, 1,3-bis(3-phosphatidyl)glycerol. (Gene Ontology, GO_0032048)

Genes (10):
- CRLS1 (cardiolipin synthase 1)
- HADHA (hydroxyacyl-CoA dehydrogenase trifunctional multienzyme complex subunit alpha)
- LCLAT1 (lysocardiolipin acyltransferase 1)
- PLA2G6 (phospholipase A2 group VI)
- PNPLA8 (patatin like domain 8, phospholipase A2)
- PTPMT1 (protein tyrosine phosphatase mitochondrial 1)
- TAFAZZIN (tafazzin, phospholipid-lysophospholipid transacylase)
- TAMM41 (TAM41 mitochondrial translocator assembly and maintenance homolog)
- THEM5 (thioesterase superfamily member 5)
- TPGS1 (tubulin polyglutamylase complex subunit 1)

Link: http://amigo.geneontology.org/amigo/term/GO:0032048
